# excitatory postsynaptic potential (GO:0060079)

Organism: Drosophila melanogaster
Source: FlyEnrichr library GO Biological Process GeneRIF
Set type: genes linked to the term through PubMed papers that mention both

Genes (13):
192347, GluRIIA, fz, GluRIIB, ppk29, cac, Msp300, Ca-alpha1D, NetA, VGlut, NetB, S6kII, Actbeta
